microRNA set: Tgfb2
Species: Mus musculus
Database: miEAA, miRTarBase mature

microRNAs (15):
- mmu-miR-1192
- mmu-miR-141-3p
- mmu-miR-145a-5p
- mmu-miR-199a-5p
- mmu-miR-200a-3p
- mmu-miR-2136
- mmu-miR-23a-3p
- mmu-miR-23b-3p
- mmu-miR-31-5p
- mmu-miR-335-3p
- mmu-miR-466d-5p
- mmu-miR-466i-5p
- mmu-miR-466k
- mmu-miR-466l-5p
- mmu-miR-495-3p
